Organism: Candida albicans SC5314
Source: Gene Ontology annotations
Aspect: biological process
Evidence codes: IBA biological aspect of ancestor; IEA electronic annotation

Genes annotated directly (1):
- CAALFM_C502220CA (polyphosphatase): acts upstream of or within, IEA | involved in, IBA

GO term: adenosine 5'-(hexahydrogen pentaphosphate) catabolic process
The chemical reactions and pathways resulting in the breakdown of adenosine 5'-(hexahydrogen pentaphosphate).
Identifier: GO:1901911
Synonyms: adenosine 5'-(hexahydrogen pentaphosphate) breakdown; adenosine 5'-(hexahydrogen pentaphosphate) catabolism; adenosine 5'-(hexahydrogen pentaphosphate) degradation
Parent terms: is a purine ribonucleotide catabolic process
